TG(22:0/18:4(6Z,9Z,12Z,15Z)/22:2(13Z,16Z))
Homo sapiens, Harmonizome dataset HMDB Metabolites of Enzymes

Link: http://www.hmdb.ca/metabolites/HMDB46871
Set type: metabolite
Association: protein-metabolite associations by manual literature curation
Measurement: association by literature curation

Genes (34):
- APOA1 (apolipoprotein A1)
- APOA4 (apolipoprotein A4)
- APOA5 (apolipoprotein A5)
- APOB (apolipoprotein B)
- APOC3 (apolipoprotein C3)
- APOE (apolipoprotein E)
- CD36 (CD36 molecule (CD36 blood group))
- CEL (carboxyl ester lipase)
- CES1 (carboxylesterase 1)
- CETP (cholesteryl ester transfer protein)
- CPT1A (carnitine palmitoyltransferase 1A)
- CPT1B (carnitine palmitoyltransferase 1B)
- CPT2 (carnitine palmitoyltransferase 2)
- DGAT1 (diacylglycerol O-acyltransferase 1)
- DGAT2 (diacylglycerol O-acyltransferase 2)
- LIPA (lipase A, lysosomal acid type)
- LIPC (lipase C, hepatic type)
- LIPE (lipase E, hormone sensitive type)
- LIPF (lipase F, gastric type)
- LIPG (lipase G, endothelial type)
- LPL (lipoprotein lipase)
- MGLL (monoglyceride lipase)
- MOGAT1 (monoacylglycerol O-acyltransferase 1)
- MOGAT2 (monoacylglycerol O-acyltransferase 2)
- MOGAT3 (monoacylglycerol O-acyltransferase 3)
- MTTP (microsomal triglyceride transfer protein)
- P4HB (prolyl 4-hydroxylase subunit beta)
- PLB1 (phospholipase B1)
- PNLIP (pancreatic lipase)
- PNLIPRP1 (pancreatic lipase related protein 1)
- PNLIPRP2 (pancreatic lipase related protein 2 (gene/pseudogene))
- PNPLA3 (patatin like domain 3, 1-acylglycerol-3-phosphate O-acyltransferase)
- PNPLA4 (patatin like domain 4, phospholipase and triacylglycerol lipase)
- SLC27A1 (solute carrier family 27 member 1)
